# dystonia 33

Organism: Homo sapiens
Source: Rat Genome Database disease ontology annotations
Evidence codes: IAGP association of genotype and phenotype

A dystonia characterized by a neurologic disorder with onset of focal or generalized dystonia in the first decades of life (from early childhood to adolescence) that has material basis in heterozygous mutation in the EIF2AK2 gene on chromosome 2p22.

Genes annotated directly (2):
- EIF2A (eukaryotic translation initiation factor 2A): IAGP from ClinVar PMID:25741868
- EIF2AK2 (eukaryotic translation initiation factor 2 alpha kinase 2): IAGP from OMIM; IAGP from ClinVar PMID:25741868

Identifier: DOID:0060940
Synonyms: DYT33
Parent terms: is a autosomal dominant disease; is a autosomal recessive disease; is a dystonia
